positive regulation of protein-containing complex disassembly (GO:0043243)
Mus musculus, miEAA, GO Annotations indirect mature

microRNAs (31):
mmu-let-7b-5p, mmu-miR-125b-5p, mmu-miR-133a-3p, mmu-miR-15a-5p, mmu-miR-19a-3p, mmu-miR-1a-3p, mmu-miR-210-5p, mmu-miR-221-3p, mmu-miR-223-3p, mmu-miR-296-3p, mmu-miR-297a-5p, mmu-miR-298-5p, mmu-miR-30a-5p, mmu-miR-30b-5p, mmu-miR-30c-5p, mmu-miR-30d-5p, mmu-miR-30e-5p, mmu-miR-324-3p, mmu-miR-344d-3p, mmu-miR-344e-3p, mmu-miR-34b-5p, mmu-miR-351-5p, mmu-miR-384-5p, mmu-miR-410-3p, mmu-miR-466d-5p,
mmu-miR-466i-5p, mmu-miR-466k, mmu-miR-466l-5p, mmu-miR-758-3p, mmu-miR-7b-5p, mmu-miR-96-3p
